ISWI-type complex
Xenopus laevis, Gene Ontology annotations

Any nuclear protein complex that contains an ATPase subunit of the imitation switch (ISWI) family. ISWI ATPases are involved in assembling chromatin and in sliding and spacing nucleosomes to regulate transcription of nuclear RNA polymerases I, II, and III and also DNA replication, recombination and repair.

Identifier: GO:0031010
Parent terms: is a SWI/SNF superfamily-type complex
Child terms with annotated genes: NURF complex (2); RSF complex (1); WICH complex (2); CERF complex (1)
Aspect: cellular component
Evidence codes: IEA electronic annotation

Genes annotated directly (2):
- smarca5.L (SNF2 related chromatin remodeling ATPase 5 L homeolog): part of, IEA
- smarca5.S (SNF2 related chromatin remodeling ATPase 5 S homeolog): part of, IEA

Further genes annotated to more specific terms (6):
- bptf.S (bromodomain PHD finger transcription factor S homeolog)
- baz1b.L (bromodomain adjacent to zinc finger domain 1B L homeolog)
- bptf.L (bromodomain PHD finger transcription factor L homeolog)
- baz1b.S (bromodomain adjacent to zinc finger domain 1B S homeolog)
- rsf1.S (remodeling and spacing factor 1 S homeolog)
- cecr2.S (CECR2, histone acetyl-lysine reader S homeolog)
